GO term: glutathione synthase complex
Species: Candidozyma auris
Database: Gene Ontology annotations
Description: A protein complex composed of two or more polypeptide subunits, and which possesses glutathione synthase activity (catalysis of the reaction: L-gamma-glutamyl-L-cysteine + ATP + glycine = ADP + glutathione + 2 H+ + phosphate). In eukaryotes, the complex is homodimeric, in E. coli glutathione synthase exists as a tetramer, and in S. pombe the complex exists as a homodimer or a heterotetramer.
Identifier: GO:0036087
Synonyms: glutathione synthetase complex
Parent terms: is a catalytic complex
Aspect: cellular component
Evidence codes: IEA electronic annotation

Genes annotated directly (1):
- B9J08_004998: part of, IEA
